# ZNF687 (zinc finger protein 687)

Organism: Homo sapiens
Source: ChEA3 tissue library, liver
Content: genes co-expressed with the factor in samples of this tissue

Co-expressed genes (300):
SF3B4, PYGO2, VPS72, ZBTB7B, PSMD4, HGS, FLAD1, SCAMP3, ZNF672, PAK4, APH1A, ASB16, SLC39A1, SCRIB, DENND4B, PUF60, NAXE, GPAA1, STRN4, FAM222A, AARS2, BCL9, AJM1, PI4KB, TIGD5,
CCDC97, RTL10, ENTREP3, PSMB4, DHX34, ZNF696, C19orf47, EHMT2, USP21, TONSL, HSF1, GTPBP3, ABCD1, RNF44, FBXL18, JMJD4, TMEM201, SMG5, LYSMD1, IRF2BP1, ZNF213, SACK1H, GBA1, SAMD10, C1orf35,
NECAB3, ZNF574, GLMP, IGSF8, EGLN2, BRAT1, ZNF526, TRABD, ALDH16A1, MGRN1, NAIF1, CRTC2, MLST8, HGH1, TSNARE1, SLC12A9, ISG20L2, PCNX3, TRIM47, SNAP47, EFNA4, NFKBIL1, RNF220, MAP3K11, C19orf25,
CDC42EP4, ZNF335, PAQR4, GMEB2, RPS5, CRTC1, NSUN5, CTSD, CLN6, MAST1, MRPL9, TNRC18, PFKL, ALG12, SH3BP5L, CLPTM1, KCNG2, TAB1, APC2, ENSA, SHARPIN, CORO1B, PTPN23, ZNF628, RAB11FIP4,
PWWP2B, THEM6, SSH3, PIGT, MTX1, POLD1, NUP62, MAU2, SETDB1, RP11-514P8.6, RPLP1, HDAC11, CYC1, WIZ, TMEM79, DGCR2, RPAP1, TRIM11, RP11-383J24.2, GLI4, KRTCAP2, ZNF282, ZNF646, RP11-216M21.1, CEP131,
ZFP41, BORCS8, UCKL1, IQGAP3, OBSCN, SNX15, AP5Z1, METTL13, DVL1, TRMT2A, UBAP2L, MVB12A, SAC3D1, TLCD1, CCDC142, HCFC1, KMT5C, PPP1R37, RPRD2, BOP1, BRF1, RUSC1, NCKIPSD, ACBD6, PPP1R16A,
MARK4, FOXRED2, ZNF142, NCLN, ATP13A1, ZNF865, ARHGEF11, C1orf159, VPS28, LTAP1, ALS2CL, LRFN3, INTS1, FGFR4, RP13-279N23.2, MAPK8IP2, MRPS21, TYSND1, POGK, CANT1, ZNF219, INTS11, SPSB2, USP19, RPS27,
ZNF517, PTGES2, GRN, JTB, CLK2, ANKRD16, MED16, RBM42, BLOC1S3, XRCC3, BAG6, CIC, MROH6, TBL3, PLA2G6, POLRMT, PYCR3, MIB2, SPATC1L, LRRC14, GNB1L, MED25, MYH14, COX8A, PIAS4,
ZNF580, ATF6B, RPL8, PRR7, TMEM94, ZBTB45, DDX54, E4F1, IDUA, ATP6AP1, REPIN1, ZDHHC24, OXLD1, NOXA1, UNKL, WHRN, MED22, HNRNPUL1, YDJC, STX10, ZNF668, TMEM115, FAAP100, ADCK5, BICDL1,
RPL30, TSLIG3C, SSR2, MAF1, PTP4A3, GRINA, CAPN15, NR2F6, CLDN3, TRIM65, IDH3B, CDC42EP1, PGLS, TELO2, ZNF707, CCT3, RTN4R, PPP5C, SCAF1, SIX5, PARP10, NCSTN, TRMT61A, ZNF500, PCED1A,
INTS3, MED15, UBA52, BOLA2, BCAN, TECPR1, DHX30, CCDC22, DPM3, BICRA, TRAF7, IP6K1, SLC52A2, SUPT5H, DOLK, TEDC2, KLHL22, PRCC, PPP2R5D, KCNJ11, AMDHD2, CHST13, RANGAP1, CAPN10, RP11-958N24.1,
SLC39A3, TMEM161A, CLCN2, FBF1, SMARCD1, APBA3, PFDN2, TSC2, ZFPL1, ZFTRAF1, CELSR3, AKT1S1, ZNF787, RHBDL1, DTX2, MYO19, PRKD2, PICK1, GTPBP6, MZT2A, DDX49, RBCK1, SCAMP4, CASKIN1, GRWD1
